Organism: Homo sapiens
Source: Harmonizome dataset PFOCR Pathway Figure Associations 2024
Set type: pathway
Association: protein-pathway associations extracted from figures in published literature
Measurement: association by literature curation

Genes (10):
IRS1 GAPDH TSC1 GAL PTEN IGF1 RICTOR RHEB MTOR DEPTOR

Gene list: PMC2846630__F1
Regulation of the mTOR pathway by nutrients (amino acids, glucose), stress and insulin/IGF-1 (Pathway Figure Optical Character Recognition, )
Study: PMC2846630
Link: https://pfocr.wikipathways.org/figures/PMC2846630__F1.html
